Organism: Saccharomyces cerevisiae S288C
Source: Saccharomyces Genome Database phenotype annotations

Genes whose perturbation gives this phenotype (4):
- PDR1 (drug-responsive transcription factor PDR1): gain of function, classical genetics, PDR1-3 allele exhibits the same phenotype PMID:23090979
- RAD1 (ssDNA endodeoxyribonuclease RAD1): null, classical genetics PMID:23090979
- RAD52 (recombinase RAD52): null, classical genetics PMID:23090979
- REV3 (DNA-directed DNA polymerase): null, classical genetics PMID:23090979

Phenotype: resistance to chemicals: decreased (KP1019ruthenate(III)]))
Parent terms: is a resistance to chemicals: decreased
